layer 6 of FCx
Mus musculus (genes given as human orthologs), Harmonizome dataset Allen Brain Atlas Adult Mouse Brain Tissue Gene Expression Profiles

Set type: tissue
Association: gene-tissue associations by differential expression of gene across tissues
Measurement: gene expression by in situ hybridization

High expression (359):
RGS13, AMDHD1, TNFRSF8, SNAP25, ANTXRL, GK5, MYL4, SLC24A2, RTN3, MELK, RNF8, TFEC, CDK1, DUSP3, COMMD2, C17orf67, RAD52, SMAP1, PCNX2, LPCAT4, HS3ST2, SPATA31F1, NUDT19, EPHB6, TMEM45A,
TEX28, SLC10A2, ADAM18, OR7A17, MRPL38, PRICKLE1, PPID, MLLT3, MAGEB5, GBP3, UBE2E2, TFEB, ALAS2, ST6GALNAC6, ZNF416, ADGRL1, PRADC1, RAP1GDS1, SGTB, SELE, TRIM23, AFP, SLC2A6, ATP2B2, MMP17,
GFRA2, ATP6V1D, TTC9B, TNPO2, PRKAR1B, C1orf50, UQCC4, PPME1, ABCD2, NDFIP2, CYFIP2, AOPEP, PLCL2, EID1, BRSK2, FAM47A, PIP4K2A, OMD, SERINC1, KRT80, MOB3C, CDIPT, IL17RA, SCN1B, NUDT3,
LY6G5C, NCBP2, VMP1, TSPAN5, LY6E, WNT10A, GAPDH, OR56A3, PAK5, TP53INP2, EID2, INTS15, LIN7B, TEX47, MLF2, SERINC2, ZNF471, PTPN20, CACNB4, PSMC3, ZNF226, ZNHIT2, TMEFF1, POLR1F, H1-6,
TANGO2, ARHGAP25, TTLL11, PPFIA3, PPP3CB, KCNH7, SKIC2, MRPL48, ABCB7, LDLRAD4, NPTX1, FPR2, LRRN4, ERCC1, FAM131B, FYRD1, C6orf163, TMEM14A, PSMB10, CXXC5, NDST1, PPP1R21, DDX20, IER5, FHIP2B,
TBC1D24, PIP4K2C, SPG7, TESMIN, RNF24, PCLO, PDPK1, ZNF668, TNFSF18, MTERF2, CHN1, SULF2, SEL1L, SSBP3, RTN4RL2, RAB39B, C15orf40, ANGEL1, SHISA4, WDR4, GIPC1, KIAA0319, MYO5A, SATB2, FHOD3,
CASK, DPM1, E2F8, MTERF1, FGFR1OP2, PSME4, PGAM5, HAGH, DIRAS2, GPR176, KLF10, SWSAP1, LIMCH1, CBX6, ARPP19, RBM41, SCAMP5, TLR2, UBQLN4, VCL, KLF9, TUBGCP6, CDH10, ELL2, ZNF260,
CADM4, RPL27, CGGBP1, TBR1, CYP27B1, ASAP1, CCL21, MIB1, CSNK1A1, NOPCHAP1, GBP5, PPP3R1, GMNC, PYROXD2, CHGB, ATP6V0C, DPY19L1, LRP1, TMBIM4, TBC1D30, BTBD10, PER3, NLGN1, OXSM, MAN1C1,
SLC36A1, DKK3, COQ9, BMP8A, RGS11, GCFC2, HES1, SPIRE1, MICU1, JADE3, EPOP, ITPA, OSTN, ACAP3, HAS1, SLITRK1, AP1S1, MANEA, DPH1, DUT, GABRG2, PNPLA5, KCNT2, TYROBP, IQGAP2,
TTC7A, AGBL4, KIF3B, SPRED2, LRFN2, ATG4C, TMEM196, CHAF1B, IGFBP4, VPS13A, NDUFAF4, IL11RA, SLC39A2, CHIT1, STRBP, TMEM200A, STRN4, FANCD2, LYST, CEND1, VPS8, CYB5R4, QTMAN, SLC12A6, SLC17A5,
OXR1, DENND4B, TMEM178A, GINS1, SYT12, RAPGEF1, ZNF335, CENPO, CLCA4, KLHL20, SAA2-SAA4, SIX6, PIP5K1C, ATP6V0D1, PRKCB, YEATS4, RB1, NCALD, ROCK2, MAP1LC3A, STIM2, SMYD5, R3HDM2, SSTR4, MAPK11,
CNGA1, CYB5A, NT5C, OIP5, PHF24, ATF1, PPM1L, CAMK1G, UBN1, ROCK1, EMC7, CAP2, CHMP7, KIAA1549L, MYBPHL, DNASE1L2, MYO18A, TBP, PRKAG1, PLXNA2, LAYN, LOC100505767, RFTN2, SLC50A1, CENPB,
SCAI, SLC39A10, ME3, TMEM63C, TRIM35, PIN4, ABCB6, POLR2G, NANOS1, OPLAH, MSRB1, VIPR1, INPPL1, TRIM60, TMEM42, SMIM7, LMBRD2, CWH43, RPAP3, FLJ22184, BNIP3, PGS1, CSTA, GZF1, SCFD2,
LRATD2, TIMMDC1, SUSD5, C16orf78, DYRK2, GPATCH1, PPP1CA, FMR1, TP63, CLDN14, NAPG, THNSL1, PFKP, GNPDA1, ETV5, SLC29A2, GINS3, TUT4, CYRIB, MED14, HSPA4, HACE1, GKN1, NSUN7, PDXP,
RTN1, GIT1, ATF6, PLEKHA2, APBA2, AFAP1L1, SPPL2C, TAMM41, TMEM88

Low expression (427):
TMEM45B, CHPT1, SPO11, PDE6B, ALDH9A1, SLC2A4, TAS2R42, GJA1, MATN3, FGD5, TMEM181, SLC6A3, BET1, IZUMO3, PELI2, HMGCS2, CGRRF1, NR2E3, AQP4, CLRN3, BTG1, CCRL2, CCNE2, ANXA2, STAT3,
SPARC, SYTL3, SMCO2, XRCC3, ZNF627, IL7R, TXNIP, GLB1L3, UNG, VAV1, FREM2, KDF1, ZNF598, STPG4, CAV1, SLC9A3, SEC31B, ADAM28, CLU, TEX11, CALB2, PLA2G12A, SLC18A2, PRKAB1, MLC1,
BTBD16, GPR37L1, LGALS9B, MUSTN1, TFCP2, PRSS37, TLR1, MSX1, PAFAH1B3, MGP, SLC13A3, SELL, LHX5, HPSE2, HAND1, CAMP, VWA1, PEG10, NFYC, APOE, APOOL, C12orf71, VPREB3, SNX4, MAGEH1,
NID2, PDE1C, IL17RB, TP53RK, APPL2, CTLA4, SERPING1, GSAP, ZFP69, PELO, FGF21, NFE2L2, LMX1B, GBP6, DPPA4, CPT1A, SLC6A4, TNIP3, RWDD2B, SLC25A24, TIMP3, IFI35, UBL4A, VIL1, CAMK2D,
SLC35D2, LCN9, CST3, PLA2G7, PRSS42P, IKZF1, RXRB, EMG1, NR4A2, TMEM176A, NR1H3, GFAP, IL22RA1, SLC17A2, GALM, ATP1A2, ACSM2A, NUBPL, TSTD1, JUNB, C10orf62, SLAMF9, TRAF5, GABRQ, TMPRSS11D,
BTNL2, CLCC1, GKAP1, C1QL2, FN1, MAPK3, AMN, MMP9, NELL1, AP5B1, IL13RA1, UCP2, INSL5, SCARB1, EXO5, CGNL1, RTEL1, LMO2, CYP2E1, ACTN2, SLC6A9, NOTCH2, ZNF263, GLUL, CLVS2,
BEX3, DLX2, NDUFAF8, ATP11A, SMO, COL9A3, RSU1, OAZ2, AMDHD2, HEATR6, RAB3IL1, SFT2D2, CEP120, FHL1, ZNF474, MDK, CRYBG3, PRDX6, ECEL1, JARID2, ARHGAP30, CCDC106, POU4F3, GRAP2, LIMD1,
MARVELD3, LMO1, PRDM9, EMC9, CDKAL1, NKAIN2, RPUSD4, STAT1, DSP, KLHDC8A, EPAS1, TFPI, KCNK13, BCAN, CEP70, PRPF38B, ATP1B2, C5, IL27RA, BGN, HCK, LILRB3, NFIL3, ISL1, FAM216B,
TMEM236, UBE2C, TMED4, NDNF, GPR108, SPINT2, DECR1, CBLIF, PLCD1, TACR3, MAP3K1, GPC3, SSPOP, PNMA3, PLSCR4, PRUNE2, SOX13, GRXCR2, ADHFE1, PHOX2A, MICU2, IGFBPL1, CDH5, NGB, COL5A2,
TEX12, TRPM3, APOH, PPP1R13B, CFAP206, ECE2, ZBTB20, PROKR2, OS9, ZNF778, PAX9, FAM219B, DLX1, SDC4, MICALL2, APP, PRRG4, KCNJ16, GLRA3, ENO4, CXorf65, RGS1, IQCF1, TULP4, SH2D1B,
ZNF879, SELENOV, NEK5, VAT1L, TAF13, SLC22A6, ATF3, DNER, CD48, ORC3, SLC7A5, PDK4, AMIGO2, RANBP10, A2M, LRIT1, EML6, IVD, IPO13, LCTL, EBF3, GZMK, TMLHE, SLC4A9, SMARCA2,
LRIG1, IMPG1, P3H4, SLC5A3, BIK, HIGD1A, HOPX, CYSLTR1, CBFB, DDX17, TM2D3, ZKSCAN5, CHMP2A, KRCC1, LRRC42, SUV39H2, KRT25, SULT1C3, PHGDH, TNFAIP8, ITGB5, CACHD1, IL17B, MNMIP1, QKI,
RPAP2, ETS1, ZNF423, TBX22, WNT2B, WDR6, F10, C2orf81, ELL3, SLC12A7, PNMA8B, FANCC, SERPINH1, CNTFR, ZFHX3, PALB2, ZNHIT6, VIM, EFEMP2, BLOC1S4, HAP1, RELA, ALDH1A1, ZNF175, BLMH,
TNS2, MYLK, ASTL, CLPTM1L, ZBTB41, MCEMP1, GADD45G, SHQ1, HLA-DQA1, CDS2, SH3TC1, OR11H6, CREB3L1, ELF2, PIGP, ING5, IL17RC, IRAK1, SHH, RBPMS2, CRLF2, ANKRD65, PDGFRB, NOC3L, OTOP3,
ZDHHC4, MCM2, REC8, RCL1, PACRGL, SLC4A4, MKI67, BIRC5, KNL1, LRCOL1, LRRD1, ZNF521, ZHX1, ISG15, PLCB3, FSCN3, PSMB11, GTF3C2, AVPR2, KCNE4, AK8, OGFOD3, SNRPD2, PLA2G10, PRRX2,
NOTCH3, FBLN1, KCNE2, SLC9B2, SELENOP, CD74, PLXNC1, AAAS, SNX27, NUTF2, TSPAN8, COL9A1, CCL11, MYC, LHFPL3, TMEM234, UPP2, EML3, CMTM7, P2RY13, FRMD4A, C22orf23, RERE, CD81, SON,
CRISPLD2, PTGDS, KLHL25, TYRP1, GJB6, CASP9, PIGT, CMBL, BARHL2, SVEP1, TEK, GPX7, SEMA4G, EEF1D, SLC43A1, HSD17B2, RIMKLB, GLO1, C2orf76, DTL, KLK3, CCDC89, BEND3, SNX22, TGFB3,
SLC22A24, FAM76B
